# RBPJL

Organism: Homo sapiens
Source: Harmonizome dataset Pathway Commons Protein-Protein Interactions
Set type: interacting protein
Association: protein-protein associations from low-throughput or high-throughput protein-protein interaction data
Measurement: association by data aggregation

recombination signal binding protein for immunoglobulin kappa J region-like. This gene encodes a member of the suppressor of hairless protein family. A similar protein in mouse is a transcription factor that binds to DNA sequences almost identical to that bound by the Notch receptor signaling pathway transcription factor recombining binding protein J. The mouse protein has been shown to activate transcription in concert with Epstein-Barr virus nuclear antigen-2. Alternative splicing results in multiple transcript variants. [provided by RefSeq, Jul 2013] (NCBI Entrez Gene Database, 11317)

Genes (12):
- APP (amyloid beta precursor protein)
- DLK1 (delta like non-canonical Notch ligand 1)
- DLL1 (delta like canonical Notch ligand 1)
- DLL3 (delta like canonical Notch ligand 3)
- DLL4 (delta like canonical Notch ligand 4)
- F2R (coagulation factor II thrombin receptor)
- JAG1 (jagged canonical Notch ligand 1)
- JAG2 (jagged canonical Notch ligand 2)
- NOTCH1 (notch receptor 1)
- NOTCH2 (notch receptor 2)
- NOTCH3 (notch receptor 3)
- NOTCH4 (notch receptor 4)

Link: http://www.ncbi.nlm.nih.gov/gene/11317
